# HOXB6 (homeobox B6)

Organism: Homo sapiens
Source: ChEA3 tissue library, heart
Content: genes co-expressed with the factor in samples of this tissue

Co-expressed genes (300):
MST1L, HOXB3, PAX8, TRPV6, PTPRQ, HOXA9, HOXA3, HOXD3, HAO2, FOXD2, CLEC18C, CDH9, HOXA6, HYDIN, CNTN4, RHOXF1P1, MACC1, SLITRK5, UGT2A3, SH3BP1, HOXB7, SAMD5, KCNE3, HAUS5, OVOL1,
HOXA4, TRPM5, BLNK, CUBN, SCIN, GNG2, ZNF518A, DDC, UGT2B7, NKD1, SHISA6, C1QTNF3-AMACR, ATP6V0D2, RP11-834C11.7, SLC37A4, RAB40A, IFT70B, HOXB2, TRABD2B, CTD-2116N17.1, ZNF729, GLYCTK, TRHDE, MSX1, ATG9B,
DGCR5, AQP2, ARHGEF38, DNAAF4, FAM86B3P, KCTD14, PGCKA1, ACMSD, CFAP91, KLRA1P, ALX3, PHF24, DPYS, SLX1B, ADH6, CLUHP3, OR2A9P, FXYD2, PCBP2, IQUB, ZDHHC4, STRIP1, SYT16, EXO5, APOBEC3B,
MANEAL, ZNF512, HOXA7, GFOD3P, CFAP47, UGT2B11, CDH16, PRIM2, IQCH, IQANK1, NBPF3, OR2A20P, GPN1, ZNRF2P2, NUS1P2, Z97634.3, GNRHR, AGAP7P, FAM187A, SORD2P, KDM8, BPHL, TMED11P, UBXN8, RP11-465B22.3,
CD99P1, RPL13P12, ENO4, ATP2C2, OIP5, LRRC37A11P, RP11-551L14.8, ARMH1, KCNN2, ALG1L2, ZNF883, BDKRB2, CH17-478G19.2, PLGLB2, RFPL3S, FTH1P16, C20orf204, CSAG2, RP11-274B21.12, TPBGL, FLVCR2, ERLEC1P1, PTPRVP, DNAAF19, CASP8AP2,
CTD-2574D22.6, TUBBP5, PDXDC1, BEAN1, KCNJ13, ZNF154, POLR1H, FAM135B, HNRNPA1P7, VPS11, KCNE5, DNAH14, ANOS2P, ENHO, AC006116.20, PGA4, SUGT1P3, ANKRD18DP, FAM86B1, RP11-295P9.13, PHKG2, AC009120.3, AC002429.5, HAPSTR1, ZFTA,
KRT8P47, RP11-495P10.10, MRPS31P4, KDM4D, KRT16, RPL13AP6, ALDH3A1, LA16C-60H5.7, SLC35F4, SAPCD1, MAL2, ACKR5, GPR55, FAM91A3P, CEP164P1, RP1-274L7.4, RP11-643G16.4, NBEAP3, GLUD1P2, FHAD1, SEPTIN14P19, TEX21P, SRP54-AS1, ZNF718, DEFB109D,
FAM86C1P, OR2A1, OVOS2P, ALDH3B2, ABO, AC131097.4, RP1-302G2.5, RP11-6B6.3, BMS1, CCDC33, TMEM191A, AC016582.2, DMBT1, PRSS51, GLUD1P6, IMPA1P1, RP11-815J4.6, PIGBOS1, NOL12, RBFA, OR2A7, AC092835.2, PCBP2P1, SCEL, DEFB109B,
RP11-656G20.1, AC005752.10, TRGV1, SERHL2, CCDC175, KCNE2, ZNF705EP, RP11-141C7.5, RP11-23J9.6, IGKJ1, STPG4, IL36RN, RPL23AP51, WEE2, RP11-605P22.1, KRT4, PPIEL, RIOX1, OFD1P6Y, FAM86FP, RP11-193F5.4, TRIM26BP, RPS10P14, CICP16, SLC12A5,
TMEM238L, RP11-464D20.2, SLC44A3-AS1, FAM86HP, RP11-262H14.11, RFPL1, RHEX, LY6D, CDK3, KRT6C, RPSAP41, XXBAC-BPG32J3.20, BMS1P21, RCN1P2, AC000095.12, RBM47, PIK3C2G, RNF2P1, KRT13, GBGT1, RP11-157L3.6, RP11-84A14.6, HNRNPCP2, F11, TMEM26,
IFNG, SMURF2P1, AC007228.8, ZNF137P, ATE1OSP, RP11-403I13.4, RNASE3, ZNF705A, RP11-885B4.2, C3orf85, AC073135.8, CICP6, RP11-343C2.7, TRGV2, OVCA2, MGAM2, DPPA2P4, RP13-210D15.4, CCDC196, UBE2L4, DUXAP8, PDZK1P1, SAA4, MT1DP, BCORP1,
NPM1P23, OR6M3P, RP11-402G3.3, UGT1A6, FAM187B2P, CLDN34, RP11-472I20.5, MEI4, SHISAL2A, CENPBD1P, REG3G, SLC6A21P, TMEM265, FAM25A, SCGB1A1, PTP4A1P6, DRC11L, CTC-295J13.3, PPP1R2P1, PFN1P3, HMGB1P35, ZP3RP, SLC25A24P1, FAM3D, PARG
